# guanosine

Organism: Homo sapiens
Source: DSigDB
Evidence: text mining of abstracts

Genes named with it (73):
- ADA (adenosine deaminase): PMID 20600599, 24108353, 22701700, 24940703, 24130159
- ADAR (adenosine deaminase RNA specific): PMID 24183664, 20047656, 22885375, 22885375, 22658416, 23537002
- CASP3 (caspase 3): PMID 21169791, 22075530, 20084551, 23611224, 21070810, 22569136
- RGS6 (regulator of G protein signaling 6): PMID 21383079, 22945935, 22945935, 22613832, 23716719
- HMOX1 (heme oxygenase 1): PMID 23345623, 23345623, 23813560, 21654696, 20349048, 24673378
- P2RY2 (purinergic receptor P2Y2): PMID 20604978, 20604978, 20940015, 24948275, 24948275
- RAC1 (Rac family small GTPase 1): PMID 21537609, 22114142, 20146933, 23035050, 23109420, 20719958
- CDT1 (chromatin licensing and DNA replication factor 1): PMID 22152606, 22910410, 22910410, 22910410, 21110023, 21110023
- AURKB (aurora kinase B): PMID 21277858, 21297178, 23035050, 21835979, 22053050, 22074809
- LDHA (lactate dehydrogenase A): PMID 20391117, 21155835, 23805033, 23161756, 21376706
- POLD3 (DNA polymerase delta 3, accessory subunit): PMID 24873952, 22687619, 24600002, 19781726, 19758279, 21357300
- INS (insulin): PMID 23848096, 20798846, 19915010, 24150255, 22434934, 23116063
- NT5C2 (5'-nucleotidase, cytosolic II): PMID 24722991, 23512694, 22174667, 22174667, 20846508, 21251933
- CFB (complement factor B): PMID 23776217, 24972293, 24520464, 24883243, 23072465
- MAPK3 (mitogen-activated protein kinase 3): PMID 22028470, 22028470, 24914766, 23932461, 20133456, 21300145
- ATP8A2 (ATPase phospholipid transporting 8A2): PMID 22691280, 24158792, 21935728, 21547431, 24159349, 22108865
- MTOR (mechanistic target of rapamycin kinase): PMID 21512002, 22074809, 23841933, 24448649, 23716719, 20133456
- RAN (RAN, member RAS oncogene family): PMID 22647313, 22084305, 24150255, 23850828, 21903096
- TP53 (tumor protein p53): PMID 24025460, 22076938, 22267730, 23880211, 24915467, 23264566
- CYSLTR2 (cysteinyl leukotriene receptor 2): PMID 22114142, 21868359, 21500353, 22534132, 24688019
- EIF4A1 (eukaryotic translation initiation factor 4A1): PMID 21645857, 20060622, 21965660, 21965660, 21965660, 21965660
- SOD1 (superoxide dismutase 1): PMID 23270224, 24569995, 21403921, 24587409, 24673378
- SLC29A1 (solute carrier family 29 member 1 (Augustine blood group)): PMID 20424118, 21264835, 23492684, 23459628, 23459628, 23342302
- PTK2B (protein tyrosine kinase 2 beta): PMID 21671255, 23722651, 21339740, 20488224, 23018889, 23018889
- KLK8 (kallikrein related peptidase 8): PMID 20063024, 21112359, 19825511, 24872359, 22325947, 21448452
- OPTN (optineurin): PMID 20798846, 22605337, 23151946, 23151946, 23254300, 23254300
- ROCK1 (Rho associated coiled-coil containing protein kinase 1): PMID 22084308, 24681214, 24469268, 20538321, 22496355, 21903096
- TP63 (tumor protein p63): PMID 20733052, 23612966, 24736456, 22291991, 21044680, 23382462
- IL6 (interleukin 6): PMID 21512002, 23010607, 23650203, 23813449, 24496569, 22054420
- RAC2 (Rac family small GTPase 2): PMID 23260656, 22745590, 23850828, 21576984, 24970330, 23764197
- IDE (insulin degrading enzyme): PMID 20460648, 22494971, 21671255, 23722651, 22683349
- APRT (adenine phosphoribosyltransferase): PMID 24158792, 21547431, 19913503, 20600599, 21251933, 20387838
- HRAS (HRas proto-oncogene, GTPase): PMID 24562312, 20164394, 21079152, 21501659, 20395419, 23532335
- ABCA1 (ATP binding cassette subfamily A member 1): PMID 20959523, 22028470, 21079152, 23571093, 20488224, 20488224
- RAP1A (RAP1A, member of RAS oncogene family): PMID 22855504, 23045549, 22647313, 22810897, 22084305, 24150255
- RAB5A (RAB5A, member RAS oncogene family): PMID 21081753, 23612966, 22291991, 23382462, 20412119, 22569333
- SLC25A20 (solute carrier family 25 member 20): PMID 22167652, 23270224, 23512989, 24004537, 22824093, 20978290
- ISYNA1 (inositol-3-phosphate synthase 1): PMID 20331592, 21671255, 21297909, 23713463, 20652958, 22843873
- BBS9 (Bardet-Biedl syndrome 9): PMID 22393740, 22260034, 21069145, 21574406, 20405484, 21261050
- REG3A (regenerating family member 3 alpha): PMID 20211694, 23108045, 20600599, 24603684, 21070810, 21040798
- SYNGAP1 (synaptic Ras GTPase activating protein 1): PMID 22215733, 22669846, 20547063, 21059849, 21041451, 21383079
- CYCS (cytochrome c, somatic): PMID 21798574, 22683603, 22252725, 22036624, 20157015
- GPX1 (glutathione peroxidase 1): PMID 22489795, 24062877, 24062877, 24062877, 22198182, 24673378
- NFKB2 (nuclear factor kappa B subunit 2): PMID 23010607, 20237071, 23713463, 20682912, 22981371, 20699249
- IL10 (interleukin 10): PMID 24496569, 19922425, 19922425, 23254300, 22054420, 20817120
- POTEF (POTE ankyrin domain family member F): PMID 23776233, 22723425, 21708980, 21576984, 23932461
- TNF (tumor necrosis factor): PMID 21979919, 23010607, 20334925, 22158027, 20797389, 23813449
- TAF8 (TATA-box binding protein associated factor 8): PMID 23226232, 22965127, 22383524, 20194528, 23512696, 21733843
- TUBE1 (tubulin epsilon 1): PMID 24125304, 20855504, 22527959, 21058659, 20829428
- BCL2 (BCL2 apoptosis regulator): PMID 21502331, 24197132, 23320492, 21070810, 22252725, 22036624
- ADCY8 (adenylate cyclase 8): PMID 21115479, 20864091, 22552731, 24015261, 20370354, 20940015
- MTG1 (mitochondrial ribosome associated GTPase 1): PMID 21814767, 22691280, 22065636, 21903932, 22687619, 23865809
- PDSS2 (decaprenyl diphosphate synthase subunit 2): PMID 23798729, 23798729, 24515348, 24515348, 22800932
- ADK (adenosine kinase): PMID 24251559, 24495878, 23018889, 20813095, 21071429, 23585020
- CDC42 (cell division cycle 42): PMID 23211526, 23295348, 20506138, 21041451, 23878274, 21971040
- RYR1 (ryanodine receptor 1): PMID 24004537, 24004537, 20082607, 22231556, 22231556
- DHFR (dihydrofolate reductase): PMID 21297178, 23076989, 23611224, 23650203, 24472542, 24472542
- AGT (angiotensinogen): PMID 22534132, 21844485, 23386129, 20884373, 22234465
- WDTC1 (WD and tetratricopeptide repeats 1): PMID 23846753, 21570943, 21454602, 21941165, 23041200, 21046237
- ATP1B1 (ATPase Na+/K+ transporting subunit beta 1): PMID 24813946, 23857772, 22053050, 21402712, 23276796
- ROS1 (ROS proto-oncogene 1, receptor tyrosine kinase): PMID 22252725, 22036624, 24587409, 23527712, 22683349
- PRDX2 (peroxiredoxin 2): PMID 20688835, 21187336, 20051593, 20082607, 21402712, 21491416
- EPHB2 (EPH receptor B2): PMID 23116706, 22028470, 24914766, 21339740, 23846842, 20713354
- VEGFA (vascular endothelial growth factor A): PMID 22591747, 21427164, 23254300, 23764197, 20851763
- NPRL3 (NPR3 like, GATOR1 complex subunit): PMID 22870295, 23324181, 23716719, 23716719, 23723238
- RASGRF1 (Ras protein specific guanine nucleotide releasing factor 1): PMID 24736456, 22175896, 21971040, 21115479, 24117826, 23695163
- JUP (junction plakoglobin): PMID 24079228, 22494971, 24477477, 23846842, 24673378
- PAK3 (p21 (RAC1) activated kinase 3): PMID 21888918, 21888918, 23335370, 22945935, 21708980
- SLC7A1 (solute carrier family 7 member 1): PMID 22290965, 22530644, 20379802, 21435031, 21435031, 22198182
- CSF2RA (colony stimulating factor 2 receptor subunit alpha): PMID 23087103, 20126659, 20371357, 20024580, 20627515, 21063768
- HERC2 (HECT and RLD domain containing E3 ubiquitin protein ligase 2): PMID 20679665, 20679665, 20679665, 19932118, 22953992
- IFNA17 (interferon alpha 17): PMID 21749297, 19758279, 24145541, 24009705, 22824093, 24663025
- DDR2 (discoidin domain receptor tyrosine kinase 2): PMID 24194582, 21893074, 22291991, 21341651, 23860331, 19819065
